Organism: Homo sapiens
Source: GeneSigDB
Tissue: Stem Cell
Study organism: Human
Platform: affy_U133A
Source paper: PMID 18667080, TableS91

Genes (537):
CYP1B1, COPB1, ADGRL2, TTF1, WNT4, CALM1, RAD51C, ALDH1A2, SHANK2, BCL2L13, CLIP1, DKK1, MBP, CCT5, TOP2A, MAGOH, CALB2, FXYD6, METTL3, VWA8, SAYSD1, KLHL24, UBE2V1, CDH11, UFSP2,
RPS16, HDAC9, ZCCHC24, GLDC, COL6A1, LAMP1, LAPTM4B, ASPM, MRPL13, CKMT1A, EGR1, UBXN4, AKR1C2, ZKSCAN7, EFS, ZFAND3, TIMM8A, RAD51AP1, HIBCH, C1QBP, FOXC1, ARPC2, ENSA, MTCH2, KIF11,
PSPH, KDM4C, TFB2M, AHCYL1, HLA-C, ENPP1, RPL14, PHF8, NUDT4, MARCKSL1, COL9A2, SNAPC1, PMAIP1, MIF, FZD7, NME1-NME2, CLEC2B, RP4-788L13.1, BRD2, CDC42EP3, THY1, DDX3Y, BAZ1A, ESRRG, PPP1R7,
PSMA7, EXPH5, TBC1D9B, PLPP1, ESF1, ACSBG1, GGH, AMZ2, PEX13, TUBB4A, CKAP2, FOXF2, SHCBP1, KRR1, ZIM2, RNF13, SKP2, TRO, ACTR3, CD200, IGFBP5, EMP1, MAP1B, RIN3, PON2,
ABCB7, CPE, ARL4C, ATXN3, RPL37A, NAA35, SRSF10, UBR7, CSNK1A1, PTGER3, MRPL42, CNIH4, BTN3A3, WIF1, TM2D3, RAB2A, NUDT6, THADA, SNRPA1, MLLT11, CCT2, EPAS1, SOX4, ZNF236, KPNB1,
ENOSF1, ARL1, CA12, MRPL39, SNX2, TNFSF10, WFS1, CDO1, APP, PLAUR, SLC24A2, PSMA3, THBS1, CENPU, NIT2, SLC27A6, ATP8A1, SIDT2, MAGI1, TYRP1, POLR3C, CSE1L, ESD, HSPA9, MRFAP1L1,
FZD1, RDX, RORA, ACTR2, COL17A1, GYG2, CERS6, GRB10, AURKA, MELK, AMIGO2, NHP2, DZANK1, LAMA4, SEMA5A, SERPINE2, CAPN3, UQCRC2, SSBP1, TXN, H2AZ2, HIKESHI, RPN2, AC124303.3, RAB5IF,
SMARCA2, ATP5PO, TLE4, PSME1, EIF2S1, LIAS, SSBP3, SOBP, SH3BP5, RRAGD, PDGFB, ZC3H15, SRSF3, RPL39L, SERPINB7, CEP55, OPHN1, MAD2L1, RXYLT1, PDZRN3, BUB3, ETFA, RUNX3, FST, PAPSS1,
HSPA5, MRPS15, ADIPOQ, YWHAZ, ASPN, PDE3B, UGP2, DCT, RASGRP1, LTBP1, PSMA6, COL4A1, PSMB9, CENPA, AXL, DNAAF4, RNF141, HSD11B1, KIF14, ARHGEF2, LMCD1, BRCA1, DND1, VRK1, ALDH3A2,
HNRNPD, PPP2R3C, ATP5MG, VAT1, MAL, CTB-36O1.6, CASP1, SNW1, HEBP1, ENPP2, ERMAP, SRGN, TARS1, AAGAB, RPS11, IPO7, SIRT3, WIPI1, NAV2, NPEPPS, NDUFV2, COQ2, CASQ1, PLPP3, MNMIP1,
LSM3, COL14A1, PLAG1, IMPACT, CTD-2514K5.2, CD24P4, NFATC1, DDX39B, CCNB2, FAXDC2, HNRNPC, IL20RB, RRM1, AC010724.1, NOVA1, CKS2, IGFBP3, SOWAHC, RAN, PEX16, H2AZ1, NAA15, MALT1, LAP3, GSTM5,
HBA1, IMPA2, JRKL, HMMR, HLA-B, ZNF710, SOX9, MIPEP, PRPF40A, LUC7L3, MID1, TRAPPC4, DHFR, MSH2, MCAM, APBA3, AP2M1, IGFBP7, CLDN10, PKP4, MCM4, PRIM1, CD47, RACGAP1, CRIM1,
PRRG4, HSPA14, CENPN, ART3, SNORA69, HLA-E, MTX2, PUM3, GSTM3, ADGRG2, PSMC2, PDGFD, USO1, TCEAL2, GULP1, DNM1L, LTBP2, FRZB, PSMB4, SEPHS1, TNPO1, RP11-35N6.1, TMEM70, METAP2, LHX2,
RPS9, TAF1D, SYN2, RCHY1, REEP1, SLC26A10P, ADORA2B, MTF2, HSDL2, GAS2, ASS1, ATP2C2, ARHGEF40, BTN3A2, STON1, SPRR1B, MORF4L1, LGALS7B, ACTN1, FILIP1L, HEY1, FLG, CDKN1C, MTUS1, ENGASE,
VAMP8, GPRASP1, SULF1, PRDX2, LEPROT, SIVA1, EIF4E2, ERAP2, CFAP298, OLFM4, CDK1, ZBTB35, EIF1AY, CCNB1, SRP72, POLE2, PWP1, TMEM260, LY6D, SNORA70, SRSF5, ZBTB20, ATG12, CDC123, BCLAF1,
SLC2A3, PRPF19, DSG1, GNRHR, DLGAP4, LGR5, SMC4, PCSK2, SRSF7, PSMA1, RP11-721G13.1, ENTREP1, ACKR3, NFIB, SYDE1, TTK, OR1D2, PSMB1, CTSB, AAK1, C2CD3, MBD4, ZNF280A, RAB31, ECT2,
SLC6A13, STAT2, PPP2R5C, TNS1, PXDN, SQOR, EIF5B, HSPA4, DLX4, BTG1, VAMP1, FAM174B, POGK, NCAPG, Y_RNA, EDNRA, BRD7, PSMD6, SLC6A14, CKS1B, ATP6V1H, BRS3, BUB1B, PSMD1, MLANA,
RP4-775C13.1, NASP, EPS15L1, ZEB2, RPS10, NEDD9, EDF1, ABAT, PLA2G4B, TTC3, GPM6B, CA2, HNRNPM, RFC2, ASF1A, AC012379.1, TRPS1, CDH10, VCAN, RUNX1, PRPF4, MLPH, TENT5A, LAMB4, NDUFS1,
PSMB8, TIMM23, FYN, NUDT1, NEFL, ATP5F1B, DTL, KIAA1549L, BTF3, ITM2A, DLGAP5, CELF2, SYNJ1, CRYM, HSPD1, CADPS2, HSP90AA1, SGSM2, KPNA2, SUMO1, RPS20, TGFBI, FGF9, PPIG, UQCRFS1,
CDK7, VSNL1, CAMK2N1, FBL, NDC80, TOX, HEPH, NUSAP1, ZNHIT3, BARD1, MDH1, M6PR, MTPAP, PTP4A2, NPY1R, NEBL, ATP5F1C, ZWILCH, AKAP12, ZWINT, BBS9, SCRN1, ELF5, PLXNC1, NGRN,
ARCN1, FBXW7, LAMTOR5, RIPOR1, COL1A2, SCAMP1, NACA4P, PANK4, MAST4, CYP11B1, ITGA10, FBXO11, DPYSL2, ARL6IP5, RP1-44A20.4, RRM2, SKAP2, TMEM14B, PBK, PAICS, HIRA, KIF15, RMND1, EDNRB, PRC1,
SECISBP2L, DOCK10, MICAL2, PTTG1, LDHB, TUBA1A, NUP37, TYMS, VDAC1, TCF7L2, YWHAB, TMEM47

Signature: StemCell_Kocer08_575genes
Table S9. List of the genes that are differentially expressed in at least one array ò 2 fold in either à6+/MHCI+ cells or à6+/MHCI- cells and are consistently upregulated or down regulated in both arrays \-\"sign indicates that the gene is upregulated in à6+/MHCI- cells. The numbers that show the difference in the level of gene expression are in log2 scale."
